Gene set: Thymoma
Species: Homo sapiens
Database: Enrichr library GeDiPNet 2023
Set type: genes associated with a disease
Resource: http://gedipnet.bicnirrh.res.in/

Genes (12):
KIT, TP53, BAP1, MEN1, CDKN2C, CDKN2B, CDKN1B, CDKN1A, HRAS, CDKN2A, CYLD, PBRM1
